Phenotype: Schwann cell differentiation
Species: Danio rerio
Database: ZFIN single-gene phenotypes, by affected structure or process
Description: The process in which a relatively unspecialized cell acquires the specialized features of a Schwann cell. Schwann cells are found in the peripheral nervous system, where they insulate neurons and axons, and regulate the environment in which neurons function.
Identifier: GO:0014037
Parent terms: is a glial cell differentiation; part of peripheral nervous system development
Child terms with annotated genes: Schwann cell development (10)
Aspect: biological process

Genes whose perturbation gives this phenotype (2):
- lpin1a (lipin 1a): (disrupted) ck1Tg + MO2-lpin1a ZDB-PUB-210120-2
- sox10 (SRY-box transcription factor 10): (arrested) sox10<m618/m618> ZDB-PUB-061031-12

Further genes annotated to more specific terms (9):
- adgrg6 (adhesion G protein-coupled receptor G6)
- bace1 (beta-secretase 1)
- ndrg4 (NDRG family member 4)
- nkx2.2a (NK2 homeobox 2a)
- nrg1 (neuregulin 1)
- pard3ab (par-3 family cell polarity regulator alpha, b)
- sec63 (SEC63 homolog, protein translocation regulator)
- slc25a17 (solute carrier family 25 member 17)
- tuba8l3 (tubulin, alpha 8 like 3)
